Organism: Homo sapiens
Source: Harmonizome dataset PFOCR Pathway Figure Associations 2023
Set type: pathway

Genes (8):
IRF3 TRAF3 TRAF2 TRADD TANK TRAF6 FADD IRF7

Gene list: PMC3165056__F4
Functions of the cytoplasmic RNA sensors RIG-I and MDA-5: Key regulators of innate immunity (Pathway Figure Optical Character Recognition, )
Study: PMC3165056
Link: https://pfocr.wikipathways.org/figures/PMC3165056__F4.html
